Organism: Homo sapiens
Source: miEAA, NPInter precursor

microRNAs (2):
- hsa-mir-150
- hsa-mir-98

microRNA set: RP11-758M4.4
